nuclear type mitochondrial complex I deficiency
Homo sapiens, Alliance of Genome Resources disease annotations

A mitochondrial complex I deficiency that has material basis in mutation in a gene in the nuclear genome.

Identifier: DOID:0112065
Synonyms: MC1DN
Parent terms: is a mitochondrial complex I deficiency
Child terms with annotated genes: nuclear type mitochondrial complex I deficiency 6 (1); nuclear type mitochondrial complex I deficiency 25 (1); nuclear type mitochondrial complex I deficiency 5 (1); nuclear type mitochondrial complex I deficiency 22 (1); nuclear type mitochondrial complex I deficiency 18 (1); nuclear type mitochondrial complex I deficiency 31 (1); nuclear type mitochondrial complex I deficiency 20 (1); nuclear type mitochondrial complex I deficiency 9 (1); nuclear type mitochondrial complex I deficiency 1 (1); nuclear type mitochondrial complex I deficiency 10 (1); nuclear type mitochondrial complex I deficiency 13 (1); nuclear type mitochondrial complex I deficiency 15 (1); nuclear type mitochondrial complex I deficiency 17 (1); nuclear type mitochondrial complex I deficiency 24 (1); nuclear type mitochondrial complex I deficiency 32 (1); nuclear type mitochondrial complex I deficiency 8 (1); nuclear type mitochondrial complex I deficiency 4 (1); nuclear type mitochondrial complex I deficiency 2 (1); nuclear type mitochondrial complex I deficiency 29 (1); nuclear type mitochondrial complex I deficiency 19 (1); nuclear type mitochondrial complex I deficiency 26 (1); nuclear type mitochondrial complex I deficiency 23 (1); nuclear type mitochondrial complex I deficiency 21 (1); nuclear type mitochondrial complex I deficiency 11 (1); nuclear type mitochondrial complex I deficiency 27 (1); nuclear type mitochondrial complex I deficiency 34 (1); nuclear type mitochondrial complex I deficiency 7 (1); nuclear type mitochondrial complex I deficiency 3 (1); nuclear type mitochondrial complex I deficiency 14 (1); nuclear type mitochondrial complex I deficiency 28 (1); nuclear type mitochondrial complex I deficiency 16 (1); nuclear type mitochondrial complex I deficiency 33 (1); nuclear type mitochondrial complex I deficiency 30 (1); nuclear type mitochondrial complex I deficiency 12 (1); nuclear type mitochondrial complex I deficiency 35 (1)
Evidence codes: IAGP association of genotype and phenotype

Associated genes (3):
- NDUFA8 (NADH:ubiquinone oxidoreductase subunit A8): implicated, IAGP
- NDUFB7 (NADH:ubiquinone oxidoreductase subunit B7): implicated, IAGP
- NDUFC2 (NADH:ubiquinone oxidoreductase subunit C2): implicated, IAGP

Further genes annotated to more specific terms (35):
ACAD9, FOXRED1, MTFMT, NDUFA1, NDUFA10, NDUFA11, NDUFA12, NDUFA13, NDUFA2, NDUFA6, NDUFA9, NDUFAF1, NDUFAF2, NDUFAF3, NDUFAF4, NDUFAF5, NDUFAF6, NDUFAF8, NDUFB10, NDUFB11, NDUFB3, NDUFB8, NDUFB9, NDUFS1, NDUFS2,
NDUFS3, NDUFS4, NDUFS6, NDUFS7, NDUFS8, NDUFV1, NDUFV2, NUBPL, TIMMDC1, TMEM126B
